Organism: Arabidopsis thaliana
Source: Gene Ontology annotations
Aspect: molecular function
Evidence codes: IMP mutant phenotype

Genes annotated directly (1):
- ACYB-2: enables, IMP PMID:36806214

GO term: transmembrane monodehydroascorbate reductase activity
Oxidation of monodehydroascorbate outside of a membrane coupled to the reduction of L-ascorbate to monodehydro-L-ascorbate radical on the inner side of a membrane. Electrons get transferred across the membrane during the reaction.
Identifier: GO:0140575
Parent terms: is a oxidoreductase activity
